# nuclear localization sequence binding (GO:0008139)

Organism: Homo sapiens
Source: miEAA, GO Annotations indirect mature

microRNAs (742):
hsa-miR-195-5p, hsa-miR-5011-5p, hsa-miR-1293, hsa-miR-656-3p, hsa-miR-1915-3p, hsa-miR-503-3p, hsa-miR-3156-3p, hsa-miR-3689d, hsa-miR-29b-2-5p, hsa-miR-4271, hsa-miR-7106-5p, hsa-miR-4527, hsa-miR-30c-5p, hsa-miR-95-5p, hsa-miR-151a-3p, hsa-miR-3175, hsa-miR-5571-5p, hsa-miR-3689a-3p, hsa-miR-411-5p, hsa-miR-455-3p, hsa-miR-548b-5p, hsa-miR-6794-5p, hsa-miR-939-3p, hsa-miR-23b-3p, hsa-miR-1253,
hsa-miR-499a-5p, hsa-miR-4786-5p, hsa-miR-302c-3p, hsa-miR-548ac, hsa-miR-5093, hsa-miR-6840-3p, hsa-miR-6870-3p, hsa-miR-513a-5p, hsa-miR-1-3p, hsa-miR-5089-3p, hsa-miR-23a-3p, hsa-miR-5581-3p, hsa-miR-6507-5p, hsa-miR-21-3p, hsa-miR-302c-5p, hsa-miR-1184, hsa-miR-4789-3p, hsa-miR-6750-3p, hsa-miR-6883-5p, hsa-miR-27a-3p, hsa-miR-4720-5p, hsa-miR-208b-5p, hsa-miR-4698, hsa-miR-6873-3p, hsa-miR-4726-3p,
hsa-miR-548ai, hsa-miR-6747-3p, hsa-miR-6824-5p, hsa-miR-6506-5p, hsa-miR-6077, hsa-miR-487a-5p, hsa-miR-6826-5p, hsa-miR-9-5p, hsa-miR-525-3p, hsa-miR-548am-5p, hsa-miR-6502-3p, hsa-miR-1260b, hsa-miR-3074-5p, hsa-miR-6753-3p, hsa-miR-135a-5p, hsa-miR-3678-3p, hsa-miR-150-5p, hsa-miR-133a-3p, hsa-miR-1252-3p, hsa-miR-4647, hsa-let-7a-5p, hsa-miR-4529-5p, hsa-miR-4485-5p, hsa-miR-4689, hsa-miR-1248,
hsa-miR-28-5p, hsa-miR-103a-2-5p, hsa-miR-30a-3p, hsa-miR-6787-3p, hsa-miR-196a-3p, hsa-miR-196b-5p, hsa-miR-103a-3p, hsa-miR-3128, hsa-miR-6851-5p, hsa-miR-580-3p, hsa-miR-924, hsa-miR-532-3p, hsa-miR-4710, hsa-miR-940, hsa-miR-663b, hsa-miR-526b-3p, hsa-miR-98-5p, hsa-miR-4524b-3p, hsa-miR-6720-5p, hsa-miR-203a-5p, hsa-miR-4524a-5p, hsa-miR-122b-3p, hsa-miR-3925-5p, hsa-miR-194-5p, hsa-miR-4722-3p,
hsa-miR-508-5p, hsa-miR-6134, hsa-miR-4537, hsa-miR-195-3p, hsa-miR-4646-5p, hsa-miR-4314, hsa-let-7c-5p, hsa-miR-6772-3p, hsa-miR-484, hsa-miR-4455, hsa-miR-4662b, hsa-miR-490-3p, hsa-miR-4799-3p, hsa-miR-581, hsa-miR-7-5p, hsa-miR-1205, hsa-miR-3163, hsa-miR-204-3p, hsa-miR-548w, hsa-miR-128-3p, hsa-miR-548h-3p, hsa-miR-6754-3p, hsa-miR-744-5p, hsa-miR-330-3p, hsa-miR-618,
hsa-miR-190a-3p, hsa-miR-513c-3p, hsa-miR-4728-5p, hsa-miR-125a-3p, hsa-miR-4468, hsa-miR-4264, hsa-miR-524-3p, hsa-miR-6811-5p, hsa-miR-4769-3p, hsa-miR-192-3p, hsa-miR-412-3p, hsa-miR-7515, hsa-miR-5582-3p, hsa-miR-495-3p, hsa-miR-505-3p, hsa-miR-3127-5p, hsa-miR-8052, hsa-miR-2392, hsa-miR-662, hsa-miR-3123, hsa-miR-302a-3p, hsa-miR-33a-5p, hsa-miR-4432, hsa-let-7i-5p, hsa-miR-5584-3p,
hsa-miR-1285-5p, hsa-miR-548az-5p, hsa-miR-141-3p, hsa-miR-548ad-5p, hsa-miR-25-5p, hsa-miR-378a-3p, hsa-miR-497-5p, hsa-miR-27b-5p, hsa-miR-548ao-5p, hsa-miR-4281, hsa-miR-302e, hsa-miR-648, hsa-miR-4699-5p, hsa-miR-4434, hsa-miR-8087, hsa-miR-6817-5p, hsa-miR-762, hsa-miR-548o-5p, hsa-miR-6829-5p, hsa-miR-1279, hsa-miR-193b-3p, hsa-miR-374a-5p, hsa-miR-4310, hsa-miR-6086, hsa-miR-3916,
hsa-miR-6751-3p, hsa-miR-21-5p, hsa-miR-5588-5p, hsa-miR-3918, hsa-miR-4273, hsa-miR-548z, hsa-miR-376a-2-5p, hsa-miR-5007-3p, hsa-miR-4794, hsa-miR-3199, hsa-miR-4448, hsa-miR-129-1-3p, hsa-miR-519c-5p, hsa-miR-760, hsa-miR-6783-5p, hsa-miR-6081, hsa-miR-4775, hsa-miR-4328, hsa-miR-3671, hsa-miR-3977, hsa-miR-6512-3p, hsa-miR-4252, hsa-miR-2467-3p, hsa-miR-33a-3p, hsa-miR-6771-3p,
hsa-miR-6817-3p, hsa-miR-6868-5p, hsa-miR-548g-5p, hsa-miR-337-3p, hsa-miR-1244, hsa-miR-3190-5p, hsa-miR-6742-3p, hsa-miR-3194-3p, hsa-miR-548f-5p, hsa-miR-520f-5p, hsa-miR-4725-3p, hsa-miR-191-5p, hsa-miR-329-3p, hsa-miR-485-3p, hsa-miR-548f-3p, hsa-miR-219a-1-3p, hsa-miR-33b-5p, hsa-miR-552-3p, hsa-miR-4300, hsa-miR-6779-5p, hsa-miR-920, hsa-miR-3187-3p, hsa-miR-548y, hsa-miR-192-5p, hsa-miR-210-3p,
hsa-miR-6838-5p, hsa-miR-342-3p, hsa-miR-6516-5p, hsa-miR-548c-3p, hsa-miR-147a, hsa-miR-676-5p, hsa-miR-548i, hsa-miR-6888-5p, hsa-miR-7152-5p, hsa-miR-5688, hsa-miR-6726-5p, hsa-miR-548aq-5p, hsa-miR-6859-5p, hsa-miR-516b-5p, hsa-let-7d-5p, hsa-miR-4426, hsa-miR-658, hsa-miR-6849-3p, hsa-miR-665, hsa-miR-466, hsa-miR-93-5p, hsa-miR-548ag, hsa-miR-4684-5p, hsa-miR-4496, hsa-miR-548bb-5p,
hsa-miR-155-5p, hsa-miR-4784, hsa-miR-3200-5p, hsa-miR-149-5p, hsa-miR-6847-3p, hsa-miR-6832-5p, hsa-miR-6818-5p, hsa-miR-518f-5p, hsa-miR-216a-3p, hsa-miR-661, hsa-miR-129-2-3p, hsa-miR-559, hsa-miR-1226-3p, hsa-miR-8067, hsa-miR-149-3p, hsa-miR-4761-5p, hsa-miR-1976, hsa-miR-625-5p, hsa-miR-766-3p, hsa-miR-8071, hsa-miR-646, hsa-miR-6777-5p, hsa-miR-520c-5p, hsa-miR-4793-3p, hsa-miR-100-5p,
hsa-miR-3115, hsa-miR-135b-5p, hsa-miR-640, hsa-miR-148b-3p, hsa-miR-6715a-3p, hsa-miR-3613-3p, hsa-miR-1245b-3p, hsa-miR-7110-3p, hsa-miR-548ax, hsa-miR-6083, hsa-miR-548as-5p, hsa-miR-6770-5p, hsa-miR-548ar-3p, hsa-miR-18a-5p, hsa-miR-374a-3p, hsa-miR-8083, hsa-miR-423-3p, hsa-miR-548az-3p, hsa-miR-363-3p, hsa-miR-6739-5p, hsa-miR-6894-3p, hsa-miR-655-3p, hsa-miR-3124-3p, hsa-miR-132-3p, hsa-miR-664b-3p,
hsa-miR-4797-5p, hsa-miR-5584-5p, hsa-miR-20b-5p, hsa-miR-196a-5p, hsa-miR-3192-5p, hsa-miR-144-3p, hsa-miR-32-5p, hsa-miR-143-5p, hsa-miR-181c-5p, hsa-miR-6501-3p, hsa-miR-92b-3p, hsa-miR-367-3p, hsa-miR-6889-5p, hsa-miR-514a-5p, hsa-miR-5196-5p, hsa-miR-6875-3p, hsa-miR-6872-3p, hsa-miR-6503-5p, hsa-miR-4639-3p, hsa-miR-184, hsa-miR-6090, hsa-miR-6504-3p, hsa-let-7a-2-3p, hsa-miR-6733-3p, hsa-miR-5706,
hsa-miR-1468-3p, hsa-miR-374b-5p, hsa-miR-2681-5p, hsa-miR-548au-5p, hsa-miR-335-5p, hsa-miR-4755-3p, hsa-miR-6125, hsa-miR-6514-3p, hsa-miR-520b-3p, hsa-miR-5696, hsa-miR-16-2-3p, hsa-miR-197-5p, hsa-miR-331-3p, hsa-miR-218-5p, hsa-miR-4303, hsa-miR-6080, hsa-miR-4279, hsa-miR-4717-3p, hsa-miR-212-3p, hsa-miR-142-3p, hsa-miR-181a-5p, hsa-miR-6778-3p, hsa-miR-1909-3p, hsa-miR-6779-3p, hsa-miR-1587,
hsa-miR-877-3p, hsa-miR-513a-3p, hsa-miR-26b-5p, hsa-miR-520h, hsa-miR-30d-3p, hsa-miR-1236-3p, hsa-miR-7157-5p, hsa-miR-519b-5p, hsa-miR-6799-5p, hsa-miR-548s, hsa-miR-1343-3p, hsa-miR-6878-5p, hsa-miR-3927-5p, hsa-miR-6785-5p, hsa-miR-582-5p, hsa-miR-1296-5p, hsa-miR-3620-5p, hsa-miR-4492, hsa-miR-4690-5p, hsa-miR-6875-5p, hsa-miR-4477b, hsa-miR-4305, hsa-miR-3924, hsa-miR-224-3p, hsa-miR-548h-5p,
hsa-miR-4292, hsa-miR-6798-5p, hsa-miR-6739-3p, hsa-miR-664a-5p, hsa-miR-607, hsa-miR-7847-3p, hsa-miR-7151-3p, hsa-miR-365a-3p, hsa-miR-548ar-5p, hsa-miR-4268, hsa-miR-4696, hsa-miR-187-5p, hsa-miR-644a, hsa-miR-362-3p, hsa-miR-6783-3p, hsa-miR-330-5p, hsa-miR-1305, hsa-miR-6868-3p, hsa-miR-7114-5p, hsa-miR-548j-5p, hsa-miR-3934-5p, hsa-miR-6511b-5p, hsa-miR-5703, hsa-miR-5088-5p, hsa-miR-6888-3p,
hsa-miR-4747-5p, hsa-miR-302f, hsa-miR-3176, hsa-miR-126-3p, hsa-miR-4668-5p, hsa-miR-16-5p, hsa-miR-455-5p, hsa-miR-130a-5p, hsa-miR-1255b-2-3p, hsa-miR-4318, hsa-miR-6797-5p, hsa-miR-6780a-5p, hsa-miR-499b-3p, hsa-miR-3132, hsa-miR-4789-5p, hsa-miR-6515-3p, hsa-miR-328-3p, hsa-miR-567, hsa-miR-6736-3p, hsa-miR-499a-3p, hsa-miR-6891-3p, hsa-miR-106a-5p, hsa-miR-23c, hsa-miR-767-3p, hsa-miR-651-3p,
hsa-miR-4778-3p, hsa-miR-548ab, hsa-miR-589-5p, hsa-miR-1260a, hsa-miR-381-3p, hsa-miR-30b-3p, hsa-miR-522-3p, hsa-miR-4687-5p, hsa-miR-577, hsa-miR-548d-5p, hsa-miR-15a-5p, hsa-miR-3910, hsa-miR-5591-3p, hsa-miR-6508-5p, hsa-miR-4662a-3p, hsa-miR-5189-5p, hsa-miR-1281, hsa-miR-1306-5p, hsa-miR-570-5p, hsa-miR-4643, hsa-miR-598-3p, hsa-miR-17-5p, hsa-miR-106b-3p, hsa-miR-7703, hsa-miR-5006-5p,
hsa-miR-3154, hsa-miR-375-3p, hsa-miR-139-5p, hsa-miR-6861-5p, hsa-miR-576-3p, hsa-miR-30e-5p, hsa-miR-3689c, hsa-miR-15b-5p, hsa-miR-942-5p, hsa-miR-19a-3p, hsa-miR-3684, hsa-miR-410-3p, hsa-miR-548a-3p, hsa-miR-26a-5p, hsa-miR-605-3p, hsa-miR-4502, hsa-miR-208a-5p, hsa-miR-520c-3p, hsa-miR-4276, hsa-miR-326, hsa-miR-548ay-5p, hsa-miR-7-2-3p, hsa-miR-526a-5p, hsa-miR-548ba, hsa-miR-8485,
hsa-miR-769-3p, hsa-miR-122b-5p, hsa-miR-188-3p, hsa-miR-3125, hsa-miR-4675, hsa-miR-511-3p, hsa-miR-4524b-5p, hsa-miR-487a-3p, hsa-miR-3153, hsa-let-7e-5p, hsa-miR-548n, hsa-miR-6856-3p, hsa-miR-3978, hsa-miR-4797-3p, hsa-miR-5186, hsa-miR-1277-5p, hsa-miR-3941, hsa-miR-6749-3p, hsa-miR-3662, hsa-miR-891a-5p, hsa-miR-548ap-5p, hsa-miR-3614-5p, hsa-miR-221-3p, hsa-miR-424-5p, hsa-miR-6831-5p,
hsa-miR-518e-5p, hsa-miR-603, hsa-miR-6733-5p, hsa-miR-153-5p, hsa-miR-523-5p, hsa-miR-3689b-3p, hsa-miR-216b-5p, hsa-miR-520d-5p, hsa-miR-6499-3p, hsa-miR-3187-5p, hsa-miR-548d-3p, hsa-miR-30b-5p, hsa-miR-20a-3p, hsa-miR-4777-5p, hsa-miR-92a-3p, hsa-miR-302b-3p, hsa-miR-7156-5p, hsa-miR-3688-3p, hsa-miR-3165, hsa-miR-378j, hsa-miR-451b, hsa-miR-627-3p, hsa-miR-302d-3p, hsa-miR-3616-3p, hsa-miR-1297,
hsa-miR-6801-5p, hsa-miR-3126-5p, hsa-miR-20a-5p, hsa-miR-6072, hsa-miR-2110, hsa-miR-548bb-3p, hsa-miR-3150b-3p, hsa-miR-7-1-3p, hsa-miR-297, hsa-miR-548aw, hsa-miR-619-5p, hsa-miR-22-5p, hsa-miR-579-3p, hsa-miR-708-5p, hsa-miR-612, hsa-miR-874-5p, hsa-miR-4484, hsa-miR-539-3p, hsa-miR-3646, hsa-miR-124-3p, hsa-miR-34a-5p, hsa-miR-876-3p, hsa-miR-520g-3p, hsa-miR-6871-5p, hsa-miR-503-5p,
hsa-miR-561-5p, hsa-miR-1249-5p, hsa-miR-5697, hsa-miR-5591-5p, hsa-miR-3120-5p, hsa-miR-222-3p, hsa-miR-6827-5p, hsa-miR-5001-5p, hsa-miR-4500, hsa-miR-512-3p, hsa-miR-5004-5p, hsa-miR-548c-5p, hsa-miR-6076, hsa-let-7g-5p, hsa-miR-5010-3p, hsa-miR-6850-3p, hsa-miR-101-3p, hsa-miR-7851-3p, hsa-miR-7856-5p, hsa-miR-4659a-3p, hsa-miR-4656, hsa-miR-6858-5p, hsa-miR-1229-3p, hsa-miR-6728-3p, hsa-miR-5583-3p,
hsa-miR-1273h-5p, hsa-miR-3658, hsa-miR-140-3p, hsa-miR-3942-3p, hsa-miR-125b-5p, hsa-miR-6847-5p, hsa-miR-24-3p, hsa-miR-7108-5p, hsa-miR-4738-3p, hsa-miR-2355-5p, hsa-miR-323a-5p, hsa-miR-27b-3p, hsa-miR-3185, hsa-miR-6886-5p, hsa-miR-3681-5p, hsa-miR-3065-3p, hsa-miR-300, hsa-miR-377-5p, hsa-miR-4474-3p, hsa-miR-140-5p, hsa-miR-3681-3p, hsa-miR-599, hsa-miR-340-5p, hsa-miR-4257, hsa-miR-4671-3p,
hsa-miR-518d-5p, hsa-miR-18a-3p, hsa-miR-4782-5p, hsa-miR-3139, hsa-miR-18b-3p, hsa-miR-4469, hsa-miR-409-3p, hsa-miR-1292-3p, hsa-miR-548ak, hsa-miR-2116-5p, hsa-miR-1229-5p, hsa-miR-106b-5p, hsa-miR-548x-5p, hsa-miR-548v, hsa-miR-373-3p, hsa-miR-497-3p, hsa-miR-6891-5p, hsa-miR-519a-5p, hsa-miR-125a-5p, hsa-miR-520d-3p, hsa-miR-1199-5p, hsa-miR-30a-5p, hsa-miR-6722-3p, hsa-miR-6780b-5p, hsa-miR-1304-3p,
hsa-miR-520e-3p, hsa-miR-148a-3p, hsa-miR-4262, hsa-miR-324-5p, hsa-miR-181b-5p, hsa-miR-522-5p, hsa-miR-372-3p, hsa-miR-25-3p, hsa-miR-6849-5p, hsa-miR-3675-3p, hsa-miR-134-3p, hsa-miR-152-3p, hsa-miR-520a-3p, hsa-miR-548aj-5p, hsa-miR-3606-3p, hsa-miR-519d-3p, hsa-miR-133b, hsa-miR-4533, hsa-miR-4779, hsa-miR-154-3p, hsa-miR-5692a, hsa-miR-1285-3p, hsa-miR-219b-3p, hsa-miR-487b-5p, hsa-miR-4465,
hsa-miR-4473, hsa-miR-5001-3p, hsa-let-7f-5p, hsa-miR-181d-5p, hsa-miR-4261, hsa-miR-202-5p, hsa-miR-548t-5p, hsa-miR-3927-3p, hsa-miR-22-3p, hsa-miR-4458, hsa-miR-548a-5p, hsa-miR-200a-3p, hsa-miR-4438, hsa-miR-6500-3p, hsa-miR-4428, hsa-miR-6815-3p, hsa-miR-552-5p, hsa-miR-3651, hsa-miR-583, hsa-miR-4716-3p, hsa-miR-30d-5p, hsa-miR-383-3p, hsa-miR-365b-3p, hsa-miR-6804-5p, hsa-miR-30e-3p,
hsa-miR-4700-3p, hsa-miR-338-5p, hsa-miR-6791-5p, hsa-miR-590-3p, hsa-miR-4531, hsa-miR-4324, hsa-miR-19b-3p, hsa-miR-197-3p, hsa-miR-524-5p, hsa-miR-6764-5p, hsa-miR-652-3p, hsa-miR-6880-5p, hsa-miR-3158-5p, hsa-miR-4742-3p, hsa-miR-3934-3p, hsa-miR-1203, hsa-miR-3685, hsa-miR-1237-3p, hsa-miR-4516, hsa-miR-3926, hsa-miR-6074, hsa-miR-4804-5p, hsa-miR-641, hsa-miR-6873-5p, hsa-miR-802,
hsa-miR-4477a, hsa-miR-3922-3p, hsa-miR-6807-5p, hsa-let-7g-3p, hsa-miR-320a-3p, hsa-miR-6776-5p, hsa-miR-4756-3p, hsa-miR-409-5p, hsa-miR-3617-5p, hsa-miR-3919, hsa-miR-384, hsa-miR-198, hsa-miR-17-3p, hsa-miR-4475, hsa-miR-6890-3p, hsa-let-7b-5p, hsa-miR-376a-3p, hsa-miR-4741, hsa-miR-5680, hsa-miR-186-3p, hsa-miR-3173-3p, hsa-miR-6727-3p, hsa-miR-7702, hsa-miR-542-5p, hsa-miR-5585-5p,
hsa-miR-4302, hsa-miR-4662a-5p, hsa-miR-7107-3p, hsa-miR-186-5p, hsa-miR-3191-5p, hsa-miR-6860, hsa-miR-4659b-3p, hsa-miR-6797-3p, hsa-miR-6839-5p, hsa-miR-6853-3p, hsa-miR-374c-5p, hsa-miR-615-3p, hsa-miR-4677-5p, hsa-miR-520f-3p, hsa-miR-4498, hsa-miR-548e-3p, hsa-miR-548ae-5p
